Organism: Rattus norvegicus
Source: Alliance of Genome Resources disease annotations
Evidence codes: IEA electronic annotation

Associated genes (2):
- App (amyloid beta precursor protein): implicated via orthology, IEA based on APP (Hsa)
- Psen2 (presenilin 2): implicated via orthology, IEA based on PSEN2 (Hsa)

Disease: Alzheimer's disease 4
An Alzheimer's disease that has material basis in a mutation in the presenilin-2 gene (PSEN2) on chromosome 1q42.
Identifier: DOID:0110040
Synonyms: AD4; Alzheimer's disease 4, early onset; Alzheimer's disease type 4; Alzheimer disease 4; Alzheimer disease, familial, 4; Alzheimer disease, familial4
Parent terms: is a autosomal dominant disease; is a Alzheimer's disease
